# Signaling by FGFR3

Organism: Homo sapiens
Source: miEAA, miRPathDB Reactome mature

microRNAs (40):
hsa-miR-550a-3p, hsa-miR-302a-5p, hsa-miR-6716-5p, hsa-miR-200c-3p, hsa-miR-181a-5p, hsa-miR-140-5p, hsa-miR-152-3p, hsa-miR-218-1-3p, hsa-miR-7109-3p, hsa-miR-6859-3p, hsa-miR-302d-5p, hsa-miR-365a-3p, hsa-miR-653-5p, hsa-miR-429, hsa-miR-584-5p, hsa-miR-6846-3p, hsa-miR-4632-3p, hsa-miR-124-3p, hsa-miR-1268b, hsa-miR-216b-5p, hsa-miR-27a-3p, hsa-miR-1268a, hsa-miR-376c-3p, hsa-miR-548b-3p, hsa-miR-622,
hsa-miR-96-3p, hsa-miR-7973, hsa-miR-585-3p, hsa-miR-2054, hsa-miR-1178-3p, hsa-miR-4643, hsa-miR-3666, hsa-miR-143-3p, hsa-miR-302b-5p, hsa-miR-378a-3p, hsa-miR-4295, hsa-miR-433-3p, hsa-miR-126-3p, hsa-miR-200b-3p, hsa-miR-9-3p
